Gene set: abnormal circulating creatinine level
Species: Mus musculus (genes given as human orthologs)
Database: Harmonizome dataset MPO Gene-Phenotype Associations
Description: An abnormal concentration of creatinine in the blood. (Human Phenotype Ontology, HP_0012100)
Link: http://www.informatics.jax.org/searches/Phat.cgi?id=MP:0005328
Set type: phenotype
Association: gene-phenotype associations from phenotyping studies of knockout mice
Measurement: association by various assays depending on phenotype

Genes (96):
- ABCC6 (ATP binding cassette subfamily C member 6)
- ACE (angiotensin I converting enzyme)
- ADORA1 (adenosine A1 receptor)
- ADORA3 (adenosine A3 receptor)
- AGT (angiotensinogen)
- AQP11 (aquaporin 11)
- AR (androgen receptor)
- ARHGDIA (Rho GDP dissociation inhibitor alpha)
- BCL2 (BCL2 apoptosis regulator)
- BDKRB2 (bradykinin receptor B2)
- BSND (barttin CLCNK type accessory subunit beta)
- C1GALT1 (core 1 synthase, glycoprotein-N-acetylgalactosamine 3-beta-galactosyltransferase 1)
- CBX6 (chromobox 6)
- CCNI (cyclin I)
- CCR2 (C-C motif chemokine receptor 2)
- CD2AP (CD2 associated protein)
- CD44 (CD44 molecule (IN blood group))
- CISD2 (CDGSH iron sulfur domain 2)
- COL18A1 (collagen type XVIII alpha 1 chain)
- COL4A3 (collagen type IV alpha 3 chain)
- COL4A4 (collagen type IV alpha 4 chain)
- COL4A5 (collagen type IV alpha 5 chain)
- CRH (corticotropin releasing hormone)
- CTH (cystathionine gamma-lyase)
- CXCR3 (C-X-C motif chemokine receptor 3)
- CYS1 (cystin 1)
- DCTN1 (dynactin subunit 1)
- DNASE1 (deoxyribonuclease 1)
- EGFR (epidermal growth factor receptor)
- FAH (fumarylacetoacetate hydrolase)
- GAMT (guanidinoacetate N-methyltransferase)
- GCNT2 (glucosaminyl (N-acetyl) transferase 2 (I blood group))
- GFUS (GDP-L-fucose synthase)
- GLIS2 (GLIS family zinc finger 2)
- GPR107 (G protein-coupled receptor 107)
- GPR22 (G protein-coupled receptor 22)
- IKZF3 (IKAROS family zinc finger 3)
- IL10 (interleukin 10)
- IL1R1 (interleukin 1 receptor type 1)
- ITGA1 (integrin subunit alpha 1)
- JAK1 (Janus kinase 1)
- LARGE1 (LARGE xylosyl- and glucuronyltransferase 1)
- LGMN (legumain)
- LGR4 (leucine rich repeat containing G protein-coupled receptor 4)
- LMNB2 (lamin B2)
- MAFB (MAF bZIP transcription factor B)
- MARCHF9 (membrane associated ring-CH-type finger 9)
- MEP1A (meprin A subunit alpha)
- MEP1B (meprin A subunit beta)
- MPV17 (mitochondrial inner membrane protein MPV17)
- MYO10 (myosin X)
- MYO7A (myosin VIIA)
- NEK8 (NIMA related kinase 8)
- NOS2 (nitric oxide synthase 2)
- NPHS2 (NPHS2 stomatin family member, podocin)
- PARP1 (poly(ADP-ribose) polymerase 1)
- PHYKPL (5-phosphohydroxy-L-lysine phospho-lyase)
- PIK3C2A (phosphatidylinositol-4-phosphate 3-kinase catalytic subunit type 2 alpha)
- PKD1 (polycystin 1, transient receptor potential channel interacting)
- PPP3CA (protein phosphatase 3 catalytic subunit alpha)
- PRKCZ (protein kinase C zeta)
- PRMT1 (protein arginine methyltransferase 1)
- PTGIS (prostaglandin I2 synthase)
- PTGS2 (prostaglandin-endoperoxide synthase 2)
- REN (renin)
- RNASE10 (ribonuclease A family member 10 (inactive))
- RNF10 (ring finger protein 10)
- RRM2B (ribonucleotide reductase regulatory TP53 inducible subunit M2B)
- SELENOK (selenoprotein K)
- SETMAR (SET and mariner transposase domain methyltransferase)
- SLC12A1 (solute carrier family 12 member 1)
- SLC2A9 (solute carrier family 2 member 9)
- SLC34A2 (solute carrier family 34 member 2)
- SLC38A10 (solute carrier family 38 member 10)
- SLC3A1 (solute carrier family 3 member 1)
- SLC47A1 (solute carrier family 47 member 1)
- SLC4A5 (solute carrier family 4 member 5)
- SLC52A2 (solute carrier family 52 member 2)
- SMAD3 (SMAD family member 3)
- SPP1 (secreted phosphoprotein 1)
- SYK (spleen associated tyrosine kinase)
- TFAP2B (transcription factor AP-2 beta)
- TGFB1 (transforming growth factor beta 1)
- TNFRSF1B (TNF receptor superfamily member 1B)
- UMOD (uromodulin)
- UNC93B1 (unc-93B1 regulator of TLR signaling)
- UOX (urate oxidase (pseudogene))
- UPK3A (uroplakin 3A)
- USP21 (ubiquitin specific peptidase 21)
- USP38 (ubiquitin specific peptidase 38)
- VEGFA (vascular endothelial growth factor A)
- VIM (vimentin)
- WDR83 (WD repeat domain 83)
- WTAP (WT1 associated protein)
- XBP1 (X-box binding protein 1)
- XDH (xanthine dehydrogenase)
